GO term: oligosaccharide metabolic process
Species: Arabidopsis thaliana
Database: Gene Ontology annotations
Description: The chemical reactions and pathways involving oligosaccharides, molecules with between two and (about) 20 monosaccharide residues connected by glycosidic linkages.
Identifier: GO:0009311
Synonyms: oligosaccharide metabolism
Parent terms: is a carbohydrate metabolic process
Child terms with annotated genes: disaccharide metabolic process (76); oligosaccharide biosynthetic process (35); oligosaccharide catabolic process (18); raffinose metabolic process (1)
Aspect: biological process
Evidence codes: IEA electronic annotation; IMP mutant phenotype

Genes annotated directly (3):
- WAK2 (wall-associated kinase 2): acts upstream of or within, IMP PMID:16623892
- GCS1 (glucosidase 1): involved in, IEA
- AT1G24320 (Six-hairpin glycosidases superfamily protein): involved in, IEA

Further genes annotated to more specific terms (78):
- SUC8 (sucrose-proton symporter 8)
- SUC7 (sucrose-proton symporter 7)
- INV-E (alkaline/neutral invertase)
- AT2G35840 (Sucrose-6F-phosphate phosphohydrolase family protein)
- TPPF (Haloacid dehalogenase-like hydrolase (HAD) superfamily protein)
- UGP1 (UDP-GLUCOSE PYROPHOSPHORYLASE 1)
- SUS4 (sucrose synthase 4)
- A/N-InvF (Plant neutral invertase family protein)
- SUC2 (sucrose-proton symporter 2)
- TPS5 (trehalose phosphatase/synthase 5)
- ATBETAFRUCT4 (Glycosyl hydrolases family 32 protein)
- AMY1 (alpha-amylase-like protein)
- RCP1 (root cap 1 (RCP1))
- TPS11 (trehalose phosphatase/synthase 11)
- FBP (Inositol monophosphatase family protein)
- TPPG (Haloacid dehalogenase-like hydrolase (HAD) superfamily protein)
- CINV2 (cytosolic invertase 2)
- SBPASE (sedoheptulose-bisphosphatase)
- OST1 (Protein kinase superfamily protein)
- TPS8 (trehalose-6-phosphatase synthase S8)
- DPE1 (disproportionating enzyme)
- ATTPS6 (UDP-Glycosyltransferase / trehalose-phosphatase family protein)
- TPPI (Haloacid dehalogenase-like hydrolase (HAD) superfamily protein)
- TPS10
- A/N-InvB (Plant neutral invertase family protein)
- TPS7 (trehalose-phosphatase/synthase 7)
- SUC5 (Major facilitator superfamily protein)
- AMY3 (alpha-amylase-like 3)
- SUT4 (sucrose transporter 4)
- SUS3 (sucrose synthase 3)
- TPS4 (trehalose-6-phosphatase synthase S4)
- SUC6 (sucrose-proton symporter 6)
- TRE1 (trehalase 1)
- AT2G05320 (beta-1,2-N-acetylglucosaminyltransferase II)
- AT1G62660 (Glycosyl hydrolases family 32 protein)
- INVH (invertase H)
- ATSPS4F (Sucrose-phosphate synthase family protein)
- SPP2 (sucrose-6F-phosphate phosphohydrolase 2)
- TPS1 (trehalose-6-phosphate synthase)
- TPPH (Haloacid dehalogenase-like hydrolase (HAD) superfamily protein)
- TPS2 (trehalose-6-phosphate synthase)
- AT3G54270 (sucrose-6F-phosphate phosphohydrolase family protein)
- TPS9 (trehalose-phosphatase/synthase 9)
- SPP1
- A/N-InvC (Plant neutral invertase family protein)
- TPPB (trehalose-6-phosphate phosphatase)
- SUC9 (sucrose-proton symporter 9)
- SUS1 (sucrose synthase 1)
- SUS5 (sucrose synthase 5)
- TPPC (Haloacid dehalogenase-like hydrolase (HAD) superfamily protein)
- CT-BMY (chloroplast beta-amylase)
- HCEF1 (high cyclic electron flow 1)
- SWEETIE (HEAT repeat-containing protein)
- SUT2 (sucrose transporter 2)
- A/N-InvA (Plant neutral invertase family protein)
- DPE2 (disproportionating enzyme 2)
- SPS2F (sucrose phosphate synthase 2F)
- cwINV4 (cell wall invertase 4)
- A/N-InvD (Plant neutral invertase family protein)
- SUS6 (sucrose synthase 6)
- POP2 (Pyridoxal phosphate (PLP)-dependent transferases superfamily protein)
- TPPD (Haloacid dehalogenase-like hydrolase (HAD) superfamily protein)
- SUS2
- TPPJ (Haloacid dehalogenase-like hydrolase (HAD) superfamily protein)
- SPS3F (sucrose phosphate synthase 3F)
- AT3G58560 (DNAse I-like superfamily protein)
- SIP2 (seed imbibition 2)
- PPa1 (pyrophosphorylase 1)
- TPS3 (trehalose-phosphatase/synthase 3)
- AVP1 (Inorganic H pyrophosphatase family protein)
- CINV1 (cytosolic invertase 1)
- AMY2 (alpha-amylase-like 2)
- ATTPPA (Haloacid dehalogenase-like hydrolase (HAD) superfamily protein)
- SPS1F (sucrose phosphate synthase 1F)
- NAC042 (NAC domain containing protein 42)
- TPPE (Haloacid dehalogenase-like hydrolase (HAD) superfamily protein)
- CWINV2 (cell wall invertase 2)
- SUC1 (sucrose-proton symporter 1)
